gga-miR-7454-5p
Gallus gallus, miRDB v6.0

Method: targets predicted by MirTarget, scored from 50 to 100; a score above 80 is most likely real

Predicted targets, score 80 to 90 (98):
- ABCC6 (ATP binding cassette subfamily C member 6)
- ACER3 (alkaline ceramidase 3)
- ADAMTS18 (ADAM metallopeptidase with thrombospondin type 1 motif 18)
- ADCY7 (adenylate cyclase 7)
- ADGRD2 (adhesion G protein-coupled receptor D2)
- AK3 (adenylate kinase 3)
- ARMC1 (armadillo repeat containing 1)
- ARNTL2 (aryl hydrocarbon receptor nuclear translocator-like 2)
- BEST1 (bestrophin 1)
- CAPN5 (calpain 5)
- CCNG1 (cyclin G1)
- CD2AP (CD2 associated protein)
- CDC27 (cell division cycle 27)
- CDK8 (cyclin dependent kinase 8)
- CDPF1 (cysteine rich DPF motif domain containing 1)
- CEP128 (centrosomal protein 128)
- CNOT6L (CCR4-NOT transcription complex subunit 6 like)
- CNTN3 (contactin 3)
- COLEC11 (collectin subfamily member 11)
- CRISP2 (cysteine rich secretory protein 2)
- CYSLTR2 (cysteinyl leukotriene receptor 2)
- DAPP1 (dual adaptor of phosphotyrosine and 3-phosphoinositides)
- DNAJB14 (DnaJ heat shock protein family (Hsp40) member B14)
- DOCK5 (dedicator of cytokinesis 5)
- EGR4 (early growth response 4)
- ENO2 (enolase 2)
- ERCC6L2 (ERCC excision repair 6 like 2)
- FIGNL2 (fidgetin like 2)
- FLRT2 (fibronectin leucine rich transmembrane protein 2)
- GINS3 (GINS complex subunit 3)
- GNB1L (G protein subunit beta 1 like)
- GOSR1 (golgi SNAP receptor complex member 1)
- GPR155 (G protein-coupled receptor 155)
- H2AX (H2A.X variant histone)
- HEBP2 (heme binding protein 2)
- HSDL1 (hydroxysteroid dehydrogenase like 1)
- IRS2 (insulin receptor substrate 2)
- ITM2A (integral membrane protein 2A)
- KIAA1958 (KIAA1958)
- KIF1B (kinesin family member 1B)
- KIF26B (kinesin family member 26B)
- KIF2A (kinesin heavy chain member 2A)
- KPNA4 (karyopherin subunit alpha 4)
- LONP2 (lon peptidase 2, peroxisomal)
- LYAR (Ly1 antibody reactive)
- MACO1 (macoilin 1)
- MBNL3 (muscleblind like splicing regulator 3)
- MED18 (mediator complex subunit 18)
- NKD1 (naked cuticle homolog 1)
- NKIRAS1 (NFKB inhibitor interacting Ras like 1)
- NR2C2 (nuclear receptor subfamily 2 group C member 2)
- NR3C2 (nuclear receptor subfamily 3 group C member 2)
- OTOP3 (otopetrin 3)
- PDK3 (pyruvate dehydrogenase kinase 3)
- PLIN1 (perilipin 1)
- PNAT3 (PNAT3 N-acetyltransferase, pineal gland isozyme NAT-3)
- PRKCB (protein kinase C beta)
- PRPS2 (phosphoribosyl pyrophosphate synthetase 2)
- PWWP2A (PWWP domain containing 2A)
- RGS10 (regulator of G-protein signaling 10)
- RNF141 (ring finger protein 141)
- RNF152 (ring finger protein 152)
- ROR1 (receptor tyrosine kinase like orphan receptor 1)
- RPRD1A (regulation of nuclear pre-mRNA domain containing 1A)
- SEC14L5 (SEC14 like lipid binding 5)
- SERINC5 (serine incorporator 5)
- SERPIND1 (serpin family D member 1)
- SETMAR (SET domain and mariner transposase fusion gene)
- SFMBT1 (Scm like with four mbt domains 1)
- SGCD (sarcoglycan delta)
- SH3BP5 (SH3 domain binding protein 5)
- SH3KBP1 (SH3 domain containing kinase binding protein 1)
- SHISA1 (shisa like 1)
- SLC25A24 (solute carrier family 25 member 24)
- SLC6A6 (solute carrier family 6 member 6)
- SPAG6 (sperm associated antigen 6)
- ST3GAL3 (ST3 beta-galactoside alpha-2,3-sialyltransferase 3)
- STAT1 (signal transducer and activator of transcription 1)
- STOML3 (stomatin like 3)
- SWSAP1 (SWIM-type zinc finger 7 associated protein 1)
- SYTL3 (synaptotagmin like 3)
- TANGO2 (transport and golgi organization 2 homolog)
- TANK (TRAF family member associated NFKB activator)
- TNFRSF8 (TNF receptor superfamily member 8)
- TPK1 (thiamin pyrophosphokinase 1)
- TRMT61B (tRNA methyltransferase 61B)
- TRPC5 (transient receptor potential cation channel subfamily C member 5)
- TRPV2 (transient receptor potential cation channel subfamily V member 2)
- TTC7A (tetratricopeptide repeat domain 7A)
- VSTM2A (V-set and transmembrane domain containing 2A)
- WASF3L (WASP family member 3 like)
- WDR36 (WD repeat domain 36)
- WDR45B (WD repeat domain 45B)
- XKR5 (XK related 5)
- ZNF302 (zinc finger protein 302)
- ZNF469 (zinc finger protein 469)
- ZNF518A (zinc finger protein 518A)
- ZNF608 (zinc finger protein 608)

Predicted targets, score 90 to 100 (50):
- ADAM23 (ADAM metallopeptidase domain 23)
- ADAMTS9 (ADAM metallopeptidase with thrombospondin type 1 motif 9)
- ADI1 (acireductone dioxygenase 1)
- ANGEL2 (angel homolog 2)
- ANKS1B (ankyrin repeat and sterile alpha motif domain containing 1B)
- ASIC5 (acid sensing ion channel subunit family member 5)
- B3GNT5 (UDP-GlcNAc:betaGal beta-1,3-N-acetylglucosaminyltransferase 5)
- C2H9ORF30 (chromosome 2 open reading frame, human C9orf30)
- CACNA1D (calcium voltage-gated channel subunit alpha1 D)
- CBX7 (chromobox homolog 7)
- CCSER1 (coiled-coil serine rich protein 1)
- CCSER2 (coiled-coil serine rich protein 2)
- CLCN1 (chloride voltage-gated channel 1)
- CNBP (CCHC-type zinc finger nucleic acid binding protein)
- CREBL2 (cAMP responsive element binding protein like 2)
- GALE (UDP-galactose-4-epimerase)
- GATD3AL2 (putative glutamine amidotransferase like class 1 domain containing 3A-like 2)
- GIGYF2 (GRB10 interacting GYF protein 2)
- GPR35 (G protein-coupled receptor 35)
- GPR39 (G protein-coupled receptor 39)
- HSPA12A (heat shock protein family A (Hsp70) member 12A)
- HUS1 (HUS1 checkpoint clamp component)
- IKZF3 (IKAROS family zinc finger 3)
- IL20RB (interleukin 20 receptor subunit beta)
- IRF4 (interferon regulatory factor 4)
- KIAA0319 (KIAA0319)
- KLF7 (Kruppel like factor 7)
- LCORL (ligand dependent nuclear receptor corepressor like)
- LOC100857333 (platelet glycoprotein Ib alpha chain)
- MAGI2 (membrane associated guanylate kinase, WW and PDZ domain containing 2)
- MALRD1 (MAM and LDL receptor class A domain containing 1)
- MRPS6 (mitochondrial ribosomal protein S6)
- MTX3 (metaxin 3)
- NCEH1 (neutral cholesterol ester hydrolase 1)
- NNT (nicotinamide nucleotide transhydrogenase)
- PCNX4 (pecanex 4)
- PLCL2 (phospholipase C like 2)
- PSMD1 (proteasome 26S subunit, non-ATPase 1)
- RAD51B (RAD51 paralog B)
- SCN1A (sodium voltage-gated channel alpha subunit 1)
- SHROOM2 (shroom family member 2)
- SLC1A7 (solute carrier family 1 member 7)
- SLC25A46 (solute carrier family 25 member 46)
- SLC44A1 (solute carrier family 44 (choline transporter), member 1)
- THL (tyrosine hydroxylase)
- TPGS2 (tubulin polyglutamylase complex subunit 2)
- TSC22D2 (TSC22 domain family member 2)
- UCN3 (urocortin 3)
- WDR33 (WD repeat domain 33)
- XKR6 (XK related 6)

Transcript models since retired from RefSeq, score 80 or more (135):
- XM_015292983
- XM_015283661
- XM_015288909
- XM_015293226
- NM_204907
- XM_015292992
- XM_015292961
- XM_015289873
- XM_015292991
- XM_015293090
- XM_015292979
- XM_015299503
- XM_015292980
- XM_015287969
- XM_015276816
- XM_015284550
- XM_015275250
- XM_015292975
- XM_015277199
- XM_015301230
- XM_015277554
- XM_015293002
- XM_015280885
- XM_015297322
- XM_015292978
- XM_015284705
- XM_015299501
- XM_015299500
- XM_015292957
- XM_015290941
- XM_015294037
- XM_015284697
- XM_015290990
- XM_015292994
- XM_004941488
- XM_015292977
- XM_015290942
- XM_015284844
- XM_015285164
- XM_015275249
- XM_015296814
- XM_015296148
- XM_015296817
- XM_015280677
- XM_015290986
- XM_015289392
- XM_015284710
- XM_015283993
- XM_015273644
- XM_015283662
- XM_015276099
- XM_015284714
- XM_015293000
- XM_015277314
- XM_015292960
- XM_015285343
- XM_004944286
- XM_015289573
- XM_015277316
- XM_004937316
- XM_015292993
- XM_015292990
- XM_015288813
- XM_015296184
- XM_015289364
- XM_015299502
- XM_004949225
- XM_015277315
- XM_015292982
- XM_015292985
- XM_004944816
- XM_015279011
- XM_015284758
- XM_015300265
- XM_015296158
- XM_015281796
- XM_015292986
- XM_015285341
- XM_015296816
- XM_015278293
- XM_015291416
- XM_015292988
- XM_015275252
- XM_015284704
- XM_015291415
- XM_015276101
- XM_015289830
- XM_015293641
- XM_015287966
- XM_015276619
- XM_418494
- XM_015273666
- XM_015292984
- XM_015283660
- XM_004949224
- XM_015299329
- XM_015292981
- XM_015275904
- XM_015293227
- XM_015290991
- XM_015276814
- XM_015292999
- XM_015280415
- XM_015280698
- XM_015283523
- XM_004940975
- XM_015285719
- XM_015277555
- XM_015296174
- XM_015293005
- XM_419507
- XM_015289428
- XM_414155
- XM_004942641
- XM_015289598
- XM_004949695
- XM_015287355
- XM_015284633
- XM_015284716
- XM_015292997
- XM_422773
- XM_015292959
- XM_015294724
- XM_015284551
- XM_015292976
- XM_015287974
- XM_015289427
- XM_015299505
- XM_015292989
- XM_015290985
- XM_015292406
- XM_015285443
- XM_015276851
- XM_015296439
- XM_015284723
